Organism: Rattus norvegicus
Source: Rat Genome Database disease ontology annotations
Evidence codes: ISO sequence orthology

Genes annotated directly (17):
- Tjp1 (tight junction protein 1): ISO PMID:19184677
- Rac1 (Rac family small GTPase 1): exacerbates, ISO PMID:21853342
- Birc3 (baculoviral IAP repeat-containing 3): exacerbates, ISO PMID:28295868
- Tymp (thymidine phosphorylase): disease progression, ISO PMID:18946757
- Clptm1l (CLPTM1-like): susceptibility, ISO PMID:29450669
- Mtus1 (microtubule associated scaffold protein 1): disease progression, ISO PMID:31882471
- Tert (telomerase reverse transcriptase): susceptibility, ISO PMID:29450669
- Gpx3 (glutathione peroxidase 3): severity, ISO PMID:24167362
- Abo (ABO, alpha 1-3-N-acetylgalactosaminyltransferase and alpha 1-3-galactosyltransferase): ISO PMID:7795450
- Antxr1 (ANTXR cell adhesion molecule 1): severity, ISO PMID:21545221
- Ptch1 (patched 1): disease progression, ISO PMID:22407314
- Il10 (interleukin 10): susceptibility, ISO PMID:19065724
- Tgfa (transforming growth factor alpha): ISO PMID:9542514
- Mir155 (microRNA 155): disease progression, ISO PMID:26885061
- Ubr5 (ubiquitin protein ligase E3 component n-recognin 5): ameliorates, ISO PMID:30775814
- Cfl1 (cofilin 1): severity, ISO PMID:23320827
- Actr3 (actin related protein 3): severity, ISO PMID:23320827

Further genes annotated to more specific terms (4):
- Ace (angiotensin I converting enzyme)
- Cdk1 (cyclin-dependent kinase 1)
- Ddr2 (discoidin domain receptor tyrosine kinase 2)
- Ifitm1 (interferon induced transmembrane protein 1)

Disease: gallbladder carcinoma
A gallbladder cancer that has material basis in abnormally proliferating cells derives from epithelial cells.
Identifier: DOID:4948
Synonyms: cancer of the gallbladder; carcinoma of gallbladder
Parent terms: is a carcinoma; is a gallbladder cancer
Child terms with annotated genes: gallbladder adenocarcinoma (4); adenosquamous gallbladder carcinoma (2)
